Set: C12orf49
Species: Homo sapiens
Database: Enrichr library BioPlex 2017
Set type: proteins that physically interact with the named protein or belong to its complex
Resource: http://bioplex.hms.harvard.edu/

Genes (14):
- ACP2 (acid phosphatase 2, lysosomal)
- ARV1 (ARV1 fatty acid homeostasis modulator)
- ASPHD2 (aspartate beta-hydroxylase domain containing 2)
- ATP2B2 (ATPase plasma membrane Ca2+ transporting 2)
- CANX (calnexin)
- HTRA1 (HtrA serine peptidase 1)
- KNTC1 (kinetochore associated 1)
- LNPK (lunapark, ER junction formation factor)
- METTL9 (methyltransferase 9, His-X-His N1(pi)-histidine)
- PEX19 (peroxisomal biogenesis factor 19)
- PLSCR1 (phospholipid scramblase 1)
- SCCPDH (saccharopine dehydrogenase (putative))
- SLC30A7 (solute carrier family 30 member 7)
- ZWILCH (zwilch kinetochore protein)
